# Microvesicle

Organism: Homo sapiens
Source: miEAA, RNALocate precursor

microRNAs (76):
hsa-mir-100 hsa-mir-106a hsa-mir-106b hsa-mir-1246 hsa-mir-125a hsa-mir-126 hsa-mir-1269b hsa-mir-1285-1 hsa-mir-1303 hsa-mir-133b hsa-mir-134 hsa-mir-135b hsa-mir-140 hsa-mir-146a hsa-mir-146b hsa-mir-150 hsa-mir-151a hsa-mir-155 hsa-mir-15b hsa-mir-181d hsa-mir-186 hsa-mir-191 hsa-mir-195 hsa-mir-196b hsa-mir-197
hsa-mir-203a hsa-mir-21 hsa-mir-22 hsa-mir-221 hsa-mir-222 hsa-mir-223 hsa-mir-23a hsa-mir-23b hsa-mir-25 hsa-mir-27b hsa-mir-29a hsa-mir-302b hsa-mir-30a hsa-mir-30b hsa-mir-30d hsa-mir-30e hsa-mir-320a hsa-mir-328 hsa-mir-331 hsa-mir-339 hsa-mir-340 hsa-mir-342 hsa-mir-345 hsa-mir-370 hsa-mir-374a
hsa-mir-374b hsa-mir-376a-1 hsa-mir-410 hsa-mir-423 hsa-mir-4255 hsa-mir-4256 hsa-mir-4301 hsa-mir-433 hsa-mir-4443 hsa-mir-4454 hsa-mir-448 hsa-mir-4500 hsa-mir-451a hsa-mir-484 hsa-mir-486-1 hsa-mir-5100 hsa-mir-532 hsa-mir-574 hsa-mir-619 hsa-mir-628 hsa-mir-643 hsa-mir-874 hsa-mir-887 hsa-mir-92b hsa-mir-95
hsa-mir-99a
